# EFT1

Organism: Saccharomyces cerevisiae
Source: YeastEnrichr library PPI Hubs BioGRID 2018
Set type: interaction partners of the named gene

Genes (83):
- RAD51 (recombinase RAD51)
- SDD3 (Sdd3p)
- BFR1 (Bfr1p)
- RVB1 (RuvB family ATP-dependent DNA helicase pontin)
- ASC1 (40S ribosomal protein RACK1 ASC1)
- MAE1 (malate dehydrogenase (oxaloacetate-decarboxylating))
- RPN11 (proteasome regulatory particle lid subunit RPN11)
- SSA2 (Hsp70 family chaperone SSA2)
- EFM2 (S-adenosylmethionine-dependent methyltransferase)
- PSA1 (mannose-1-phosphate guanylyltransferase)
- UBP13 (ubiquitin-specific protease UBP13)
- DPH5 (diphthine synthase)
- DHH1 (DExD/H-box ATP-dependent RNA helicase DHH1)
- RPL18A (60S ribosomal protein eL18 RPL18A)
- SUP35 (translation termination factor GTPase eRF3)
- ACS2 (acetate--CoA ligase ACS2)
- YGR054W (translation initiation factor 2A)
- SMT3 (SUMO family protein SMT3)
- SMC3 (cohesin subunit SMC3)
- DPH1 (2-(3-amino-3-carboxypropyl)histidine synthase)
- UBC
- ADE17 (bifunctional phosphoribosylaminoimidazolecarboxamide formyltransferase/IMP cyclohydrolase ADE17)
- SSB2 (Hsp70 family ATPase SSB2)
- GIS2 (mRNA-binding translational activator GIS2)
- PRE1 (proteasome core particle subunit beta 4)
- CDC19 (pyruvate kinase CDC19)
- EGH1 (hydrolase)
- SNF1 (AMP-activated serine/threonine-protein kinase catalytic subunit SNF1)
- ALD6 (aldehyde dehydrogenase (NADP(+)) ALD6)
- URB1 (Urb1p)
- RLP7 (Rlp7p)
- SAM1 (methionine adenosyltransferase SAM1)
- DBP8 (ATP-dependent RNA helicase DBP8)
- RVB2 (RuvB family ATP-dependent DNA helicase reptin)
- GCN5 (histone acetyltransferase GCN5)
- HRD1 (E3 ubiquitin-protein ligase HRD1)
- LYS12 (homoisocitrate dehydrogenase)
- PMP1 (proteolipid ATPase)
- LSM1 (Lsm1p)
- HHF1 (histone H4)
- RTC1 (Rtc1p)
- EEF2KMT
- SSA1 (Hsp70 family ATPase SSA1)
- LTE1 (mitotic regulator LTE1)
- SPO12 (Spo12p)
- SKP1 (SCF ubiquitin ligase subunit SKP1)
- EFM3 (protein-lysine N-methyltransferase)
- URA7 (CTP synthase URA7)
- AHA1 (Aha1p)
- HGH1 (Hgh1p)
- IRC20 (E3 ubiquitin-protein ligase IRC20)
- TUB3 (alpha-tubulin TUB3)
- TEF1 (translation elongation factor EF-1 alpha)
- GLT1 (glutamate synthase (NADH))
- TOM1 (E3 ubiquitin-protein ligase TOM1)
- PRS3 (ribose phosphate diphosphokinase subunit PRS3)
- ECM29 (Ecm29p)
- EFT2 (elongation factor 2)
- ARO1 (pentafunctional protein ARO1p)
- YHB1 (flavohemoglobin)
- SBP1 (Sbp1p)
- HSP82 (Hsp90 family chaperone HSP82)
- RPF2 (rRNA-binding ribosome biosynthesis protein RPF2)
- PUF3 (mRNA-binding protein PUF3)
- CDC28 (cyclin-dependent serine/threonine-protein kinase CDC28)
- RPN10 (proteasome regulatory particle base subunit RPN10)
- PHO4 (phosphate-sensing transcription factor PHO4)
- COA3 (Coa3p)
- RPL23A (60S ribosomal protein uL14 RPL23A)
- BRE5 (Bre5p)
- UBP3 (mRNA-binding ubiquitin-specific protease UBP3)
- YLF2 (Ylf2p)
- HYP2 (translation elongation factor eIF-5A)
- VPS13 (membrane morphogenesis protein VPS13)
- MAS1 (mitochondrial processing peptidase)
- DED81 (asparagine--tRNA ligase DED81)
- CSE4 (centromeric DNA-binding histone H3-like protein CSE4)
- EMW1 (tetratricopeptide repeat-containing protein EMW1)
- UBP8 (ubiquitin-specific protease UBP8)
- TEF4 (translation elongation factor EF1B gamma)
- CMR1 (Cmr1p)
- HFI1 (Hfi1p)
- OTU1 (ubiquitin-specific protease OTU1)
